Disease: osteonecrosis
Species: Homo sapiens
Database: Rat Genome Database disease ontology annotations
Description: An ischemic bone disease that results in necrosis located in bone.
Identifier: DOID:10159
Synonyms: aseptic necrosis; aseptic necrosis of bone; avascular necrosis of bone; bone aseptic necrosis; bone avascular necrosis; bone necroses
Parent terms: is a ischemic bone disease; is a Necrosis
Child terms with annotated genes: Bisphosphonate-Associated Osteonecrosis of the Jaw (1); Femur Head Necrosis (24); ARTHROGRYPOSIS, PERTHES DISEASE, AND UPWARD GAZE PALSY (1)
Evidence codes: EXP inferred from experiment; IAGP association of genotype and phenotype; IEP expression pattern

Genes annotated directly (6):
- PLG (plasminogen): IEP PMID:16547717; IEP PMID:16677567
- PROC (protein C, inactivator of coagulation factors Va and VIIIa): IEP PMID:16547717; IEP PMID:16677567
- ANXA2 (annexin A2): IAGP PMID:15784727
- VWF (von Willebrand factor): IEP PMID:16547717
- MMP2 (matrix metallopeptidase 2): EXP from CTD PMID:19070762
- SERPINC1 (serpin family C member 1): IEP PMID:16547717; IEP PMID:16677567

Shown not to apply (1):
- MTHFR (methylenetetrahydrofolate reductase): no association, IAGP PMID:9840906

Further genes annotated to more specific terms (24):
NOS3, NEK9, LRP5, CAT, PLAT, COL1A1, A2M, POMC, F2, F5, IL23R, GNAS, MIR23A, RUNX2, TFPI, TMEM208, CUL4B, GSTM1, TRPV4, COL2A1, HIF1A, MIA, ABCB1, GSTT1
